Adf1 (Adh transcription factor 1)
Drosophila melanogaster, GTRD 18.06

Method: at least one ChIP-seq meta-cluster of the factor in the promoter, -1000 to +100 bp from the transcription start site

Bound genes (906):
2mit, 5-HT1A, 5-HT1B, a5, abd-A, Abd-B, Ac3, Ac78C, Achl, Acp33A, Acp76A, Acsl, ACXE, Adgf-A, Adgf-A2, AdipoR, Ae2, Akap200, Ald1, Alh, alpha-Est4, AMPdeam, Antp, AnxB9, aop,
aos, ap, AP-2sigma, Apoltp, apt, Argk1, Art2, aru, Asator, asRNA:CR43833, asRNA:CR43865, asRNA:CR43877, asRNA:CR43916, asRNA:CR44062, asRNA:CR44087, asRNA:CR44429, asRNA:CR44866, asRNA:CR44959, asRNA:CR45108, asRNA:CR45121, asRNA:CR45126, asRNA:CR45270, asRNA:CR45366, asRNA:CR45623, asRNA:CR46018,
asRNA:CR46034, asRNA:CR46058, asRNA:CR46097, asRNA:CR46128, asRNA:CR46129, asRNA:CR46264, Atat, ATP8B, ATPsynbeta, ATPsynepsilonL, aurB, aux, B4, bab2, bap, bard, bbx, bdg, beat-IV, beat-Va, beat-Vc, bi, Blimp-1, bol, BomS1,
BomS3, BomT2, bond, brk, Bsg, btd, C15, Calx, cana, CAP, Cbp20, Cbs, cbt, Cby, CCHa2, Ccp84Aa, cDIP, Cdk12, ced-6, CG10019, CG10089, CG10126, CG10164, CG10257, CG10339,
CG10348, CG10469, CG10543, CG10822, CG10841, CG10863, CG10910, CG10912, CG10919, CG11200, CG11345, CG11353, CG11362, CG11760, CG11779, CG11927, CG12017, CG12206, CG12268, CG12289, CG12376, CG12420, CG12464, CG12539, CG12605,
CG12607, CG12768, CG12769, CG12963, CG13004, CG13024, CG13039, CG13040, CG13101, CG13113, CG13114, CG13170, CG13193, CG13202, CG13494, CG13564, CG13606, CG13631, CG13676, CG13810, CG13833, CG13868, CG13937, CG13954, CG13978,
CG14082, CG14088, CG14275, CG14505, CG14566, CG14568, CG14570, CG14572, CG14573, CG14752, CG14760, CG14891, CG14933, CG14958, CG14960, CG14984, CG14989, CG15021, CG15249, CG15365, CG15480, CG15498, CG15564, CG1572, CG1578,
CG16723, CG16758, CG16775, CG16800, CG16813, CG1695, CG16956, CG16957, CG16964, CG17124, CG17195, CG17197, CG17198, CG17270, CG1785, CG18088, CG18132, CG18367, CG18368, CG18508, CG18766, CG2004, CG2113, CG2121, CG2246,
CG2256, CG2841, CG2865, CG2930, CG30089, CG30108, CG3036, CG30375, CG30398, CG30460, CG31019, CG3108, CG31102, CG31128, CG31178, CG31183, CG31358, CG31404, CG31415, CG31445, CG31482, CG31515, CG31516, CG31689, CG31709,
CG31759, CG31862, CG31872, CG31926, CG32037, CG32147, CG32487, CG32512, CG32772, CG32833, CG32971, CG33080, CG33181, CG3348, CG33509, CG33640, CG33667, CG33723, CG34056, CG34057, CG34134, CG34138, CG34221, CG34223, CG34224,
CG34225, CG34227, CG34267, CG34291, CG34398, CG34417, CG3777, CG3829, CG3939, CG4017, CG4021, CG4041, CG42322, CG42486, CG42493, CG42504, CG42505, CG42540, CG42592, CG42747, CG42750, CG42782, CG42784, CG42795, CG42807,
CG42809, CG42821, CG42826, CG42841, CG42847, CG42878, CG4297, CG43066, CG43149, CG43277, CG43315, CG43331, CG43366, CG43394, CG43402, CG4363, CG43694, CG43736, CG4374, CG43779, CG43850, CG43980, CG44008, CG44286, CG44325,
CG44666, CG4496, CG45045, CG45116, CG45307, CG46042, CG46306, CG46308, CG46321, CG4733, CG4770, CG4822, CG4829, CG4914, CG4928, CG5065, CG5160, CG5235, CG5326, CG5399, CG5561, CG5608, CG5756, CG5860, CG5953,
CG5958, CG6006, CG6184, CG6231, CG6333, CG6431, CG6484, CG6503, CG6592, CG6675, CG6893, CG6959, CG7102, CG7252, CG7276, CG7326, CG7329, CG7330, CG7557, CG7634, CG7691, CG7694, CG7720, CG7907, CG8034,
CG8468, CG8476, CG8500, CG8541, CG8568, CG8630, CG8671, CG9040, CG9254, CG9265, CG9269, CG9519, CG9636, CG9674, CG9701, CG9743, CG9759, CG9997, chas, cher, CHES-1-like, chic, cindr, ckd, Cks85A,
ClC-a, CLIP-190, cnc, Con, cpo, Cpr49Ag, Cpr50Cb, Cpr56F, Cpr62Bb, Cpr76Bc, Cpr78Cc, Cpr92A, Cpr97Eb, CR10032, CR10991, CR30029, CR33629, CR42545, CR42546, CR42548, CR42786, CR42842, CR43687, CR44079, CR45716,
CrebA, csw, ct, Ctns, cv, CycE, Cyp28d2, Cyp313a3, Cyp313b1, Cyp4aa1, Cyp4e3, Cyp4s3, Cyp6v1, dac, dany, dar1, dati, Deaf1, DEF8, Dh44, Diap1, Dic3, Dic61B, DIP-theta, DIP-zeta,
DIP2, disco, dmGlut, dnc, dpr11, dpr17, dpr20, dpr5, Drgx, Drip, drm, drongo, Dscam3, DUBAI, Dyb, dyl, Dys, e(r), E(spl)m5-HLH, E(z), E2f1, Eaat1, eff, Eglp4, Eip63E,
Eip74EF, Eip75B, Eip78C, Eip93F, Elp1, emp, eRF3, Ets65A, exex, Exn, ey, Fa2h, Faf2, Fam92, Fas3, Fatp2, FBgn0001981, FBgn0004364, FBgn0050497, FBgn0086031, FBgn0259822, FBgn0263039, FBgn0266526, fd96Ca, fd96Cb,
Fibp, Fim, Flad2, Fmr1, fog, fray, fru, ftz-f1, fz2, GABA-B-R3, Gad1, gce, Ggamma30A, GlcAT-S, Gnpnat, Gpb5, Gr28b, grh, Grx1t, Gs2, GstD3, GstD4, GstE3, GstE5, GstE7,
GstT4, GstZ2, gt, H15, haf, halo, hb, heca, Hex-A, hid, His1:CG33804, Hnf4, hng3, holn1, Hr3, Hr4, Hr51, Hug, I-t, Idgf5, igl, Imp, ImpE2, IP3K2, Ir47a,
Ir47b, Ir75b, Ir93a, Irk1, Irk2, jeb, Jhbp1, Jhbp14, jigr1, jim, Jon99Cii, Kank, kay, KCNQ, kirre, Kr-h1, kst, l(1)G0469, l(2)k01209, l(2)SH0834, l(3)07882, l(3)mbn, l(3)neo38, larp, lawc,
Lcp65Ac, Lcp65Af, Ldsdh1, lectin-21Ca, lectin-30A, Lim1, Lmpt, lncRNA:acal, lncRNA:bxd, lncRNA:cherub, lncRNA:CR30055, lncRNA:CR43258, lncRNA:CR43387, lncRNA:CR43626, lncRNA:CR43724, lncRNA:CR43752, lncRNA:CR43769, lncRNA:CR43857, lncRNA:CR43893, lncRNA:CR43899, lncRNA:CR43927, lncRNA:CR43951, lncRNA:CR43966, lncRNA:CR44129, lncRNA:CR44212,
lncRNA:CR44221, lncRNA:CR44283, lncRNA:CR44299, lncRNA:CR44300, lncRNA:CR44334, lncRNA:CR44339, lncRNA:CR44365, lncRNA:CR44366, lncRNA:CR44371, lncRNA:CR44400, lncRNA:CR44418, lncRNA:CR44448, lncRNA:CR44458, lncRNA:CR44474, lncRNA:CR44489, lncRNA:CR44499, lncRNA:CR44510, lncRNA:CR44513, lncRNA:CR44514, lncRNA:CR44519, lncRNA:CR44520, lncRNA:CR44598, lncRNA:CR44603, lncRNA:CR44638, lncRNA:CR44655,
lncRNA:CR44662, lncRNA:CR44670, lncRNA:CR44671, lncRNA:CR44714, lncRNA:CR44717, lncRNA:CR44731, lncRNA:CR44754, lncRNA:CR44780, lncRNA:CR44833, lncRNA:CR44885, lncRNA:CR44904, lncRNA:CR44913, lncRNA:CR44933, lncRNA:CR44944, lncRNA:CR44946, lncRNA:CR44973, lncRNA:CR44993, lncRNA:CR45013, lncRNA:CR45018, lncRNA:CR45032, lncRNA:CR45109, lncRNA:CR45159, lncRNA:CR45221, lncRNA:CR45228, lncRNA:CR45231,
lncRNA:CR45267, lncRNA:CR45274, lncRNA:CR45314, lncRNA:CR45320, lncRNA:CR45334, lncRNA:CR45354, lncRNA:CR45355, lncRNA:CR45379, lncRNA:CR45388, lncRNA:CR45393, lncRNA:CR45401, lncRNA:CR45402, lncRNA:CR45425, lncRNA:CR45432, lncRNA:CR45433, lncRNA:CR45465, lncRNA:CR45500, lncRNA:CR45507, lncRNA:CR45522, lncRNA:CR45531, lncRNA:CR45555, lncRNA:CR45569, lncRNA:CR45573, lncRNA:CR45624, lncRNA:CR45636,
lncRNA:CR45641, lncRNA:CR45643, lncRNA:CR45650, lncRNA:CR45703, lncRNA:CR45704, lncRNA:CR45730, lncRNA:CR45739, lncRNA:CR45741, lncRNA:CR45805, lncRNA:CR45938, lncRNA:CR45957, lncRNA:CR46006, lncRNA:CR46046, lncRNA:CR46056, lncRNA:CR46062, lncRNA:CR46085, lncRNA:CR46090, lncRNA:CR46100, lncRNA:CR46120, lncRNA:CR46130, lncRNA:CRG, lncRNA:iab8, lncRNA:roX1, lola, Loxl2,
LpR1, LysD, LysE, mab-21, mam, mamo, mbl, MEP-1, Mes2, mfas, mir-1017, mir-2280, mir-2493, mir-4939, mir-4955, mir-4957, mir-4962, mir-4970, mir-4983, mir-999, mir-9a, Mnt, Moe, Mpv17, mRpS26,
Mrtf, msi, Msr-110, MsR1, Mst36Fb, mTerf3, MtnA, MtnB, Mur89F, mxt, MYPT-75D, Naxe, nemy, Nepl16, nerfin-1, NitFhit, Nna1, noc, Nplp1, nrm, nub, nuf, numb, nw, Oatp74D,
Obp51a, Obp56a, Obp56i, obst-A, Optix, Or43b, Or65b, Or92a, Orai, Osi21, osy, OtopLa, p130CAS, Pak, par-1, Pde11, Pde1c, Pde8, Pdfr, Pdk1, pdm2, pdm3, Pdp1, Pdss2, peb,
Pgant1, Pgant9, PGAP1, PGRP-LB, pigs, PK2-R2, Pka-R1, PKD, Pnn, pnr, pnt, Pop5, PPO2, pre-mod(mdg4)-AD, pre-mod(mdg4)-AE, pre-mod(mdg4)-U, pre-mod(mdg4)-V, pre-mod(mdg4)-W, pre-mod(mdg4)-X, pre-mod(mdg4)-Y, pros, Prosalpha6T, Prp16, Prps, Psc,
psq, ptc, Ptp4E, Ptpmeg2, px, qvr, Rab32, Rab40, raw, Rbp6, Rcd-1r, rdgA, rdx, Ref2, Reg-2, Rh5, RhoGAP18B, Rlip, robl62A, rogdi, RpL27, Rpn12R, RpS28-like, Rsod, Rtnl1,
rudhira, RYa-R, S-Lap7, sano, Sarm, sbb, scaf, Scp2, ScsbetaG, Sdb, sdk, sdt, SelR, Sema1a, sens-2, sesB, sgg, Shab, shakB, shep, shn, shot, side-VII, sif, Sin3A,
siz, skd, slow, sm, Smr, SmydA-8, Snap29, sncRNA:158, sncRNA:CR43701, SNF4Agamma, snoRNA:CG32479-a, snoRNA:Dek-a, snoRNA:Me18S-A1374, snoRNA:Me28S-G3113a, snoRNA:Tudor-SN-a, snu, SoxN, spag4, Spn75F, spri, sr, Src42A, Srpk79D, ssp5, stai,
step, Sting, su(r), Svil, Swim, Sym, t, Tbcc, tei, Tet, tey, TfAP-2, Tie, Tlk, Tmem214, tnc, Top1, tou, tplus3a, tRNA:Asp-GTC-1-5, tRNA:Asp-GTC-1-6, tRNA:Cys-GCA-1-1, tRNA:Thr-TGT-2-2, trol, tsl,
Tsp, Ttc26, ttk, TTLL3A, UGP, unpg, upd2, ush, Vajk4, verm, vg, Vha36-2, VhaM9.7-d, vir-1, Vm26Ab, Vm34Ca, vri, Vsx1, Vsx2, wake, witty, Wnt2, wol, wry, yin,
yip3, Ypel, Zasp52, Zip42C.1, zld, ZnT33D
